# Filippi syndrome ORPHA:3255

Organism: Homo sapiens
Source: Enrichr library Orphanet Augmented 2021
Set type: genes associated with a disease
Resource: http://www.orphadata.org/

Genes (101):
PRR11 SGO2 PBK CDC45 MKI67 MCM10 DTL CDCA5 PARPBP CDC20 KIF15 TOP2A UBE2C CKAP2L PLK4 MCM4 SKA3 FOXM1 HMMR KNL1 KIF4A PLK1 CENPE CLSPN KIFC1
KIF11 GTSE1 ESPL1 UHRF1 NEIL3 CDKN3 CEP55 CENPI TPX2 BUB1 CDCA2 AURKA CDCA3 NCAPG CDCA8 DLGAP5 RAD51 CDK1 GINS1 FANCI SMC4 TTK ORC1 ASPM ESCO2
DEPDC1 RAD51AP1 IQGAP3 NCAPH PRC1 CCNB2 KIF14 AURKB TICRR KIF23 RRM2 KIF20A E2F7 KIF18A CHEK1 KIF18B MELK CIP2A ARHGAP11A NCAPG2 BIRC5 SGO1 HJURP CDC6 CDC25C
NUF2 KIF2C MND1 TROAP CCNA2 TRIP13 BUB1B NUSAP1 CCNB1 MAD2L1 SKA1 NDC80 SHCBP1 DIAPH3 CENPF NEK2 POLQ ERCC6L CENPU PCLAF DEPDC1B ECT2 ZWINT CENPA EXO1
STIL
